deubiquitinase activator activity
Rattus norvegicus, Gene Ontology annotations

Binds to and increases the activity of a deubiquitinase.

Identifier: GO:0035800
Parent terms: is a peptidase activator activity
Aspect: molecular function
Evidence codes: IBA biological aspect of ancestor; IEA electronic annotation; ISO sequence orthology

Genes annotated directly (8):
- Wdr20 (WD repeat domain 20): enables, IEA; ISO
- Tank (TRAF family member-associated NFKB activator): enables, ISO
- Wdr48 (WD repeat domain 48): enables, ISO
- Tifab (TIFA inhibitor): enables, IBA; ISO
- Rplp1 (ribosomal protein lateral stalk subunit P1): enables, IEA
- Vcp (valosin-containing protein): enables, IEA; ISO
- Dmwd (DM1 locus, WD repeat containing): enables, IEA; ISO
- LOC100360522 (ribosomal protein P1-like): enables, IEA
